GO term: positive regulation of B cell tolerance induction
Species: Mus musculus
Database: Gene Ontology annotations
Description: Any process that activates or increases the frequency, rate, or extent of B cell tolerance induction.
Identifier: GO:0002663
Synonyms: positive regulation of B lymphocyte tolerance induction; positive regulation of B-cell tolerance induction; positive regulation of B-lymphocyte tolerance induction; up regulation of B cell tolerance induction; up-regulation of B cell tolerance induction; upregulation of B cell tolerance induction
Parent terms: is a positive regulation of tolerance induction; is a regulation of B cell tolerance induction
Regulates: positively regulates B cell tolerance induction
Child terms with annotated genes: positive regulation of central B cell tolerance induction (1)
Aspect: biological process
Evidence codes: IMP mutant phenotype

Genes annotated directly (1):
- Tgfbr2 (transforming growth factor, beta receptor II): acts upstream of or within, IMP PMID:16973387

Further genes annotated to more specific terms (1):
Foxj1
